Transcription factor: ZNF385A (zinc finger protein 385A)
Species: Homo sapiens
Database: ChEA3 tissue library, prostate
Content: genes co-expressed with the factor in samples of this tissue

Co-expressed genes (300):
PPP1R13L, CES2, CD82, DAB2IP, DUOX1, NTF4, GPR68, CALML3, MINK1, ERF, SIRPA, NOTCH1, DDR1, JUP, SOX15, PLCD3, TSPAN14, FGF11, LRP10, ZBTB7A, SFN, MVP, MRTFA, NECTIN1, CCDC120,
MED25, MICALL1, DGKA, SNX33, TBC1D2, KLK5, LPAR5, TRIM29, NOTCH3, AHDC1, CLCN7, SERINC2, ST6GALNAC2, SSH3, HES2, SCNN1A, NFATC2IP, MRC2, LTBP2, TNS4, LTB4R2, PPP1R37, ARL4D, PLEKHM1, CAPN1,
CIC, CPA4, EHD2, KRT17P2, CTB-60B18.22, IGSF3, ZNF579, CTD-2135J3.4, COL17A1, RAB7B, ZFP36L1, ANXA8L1, KLF13, MOB3A, MMP14, GLIS2, HOMER3, EPS8L2, CTB-60B18.23, PITX1, LIMK2, DLL1, CYP4F3, SERPINB13, TFCP2L1,
FZD10, COL7A1, C6orf132, MTSS2, CDH3, ZNF219, PLCH2, INAFM1, NFIX, PPL, FBRS, FAT2, CMIP, FHIP2B, PLD2, PNPLA2, SDC1, SPHK1, SLC7A5, ANO9, IER2, ADGRG1, ANXA8, ITGB4, KLK8,
HOXD11, PRKD2, DMWD, ZNF865, PEDS1, KRT9, OSBP2, CORO6, RAPGEFL1, KRT6A, MAPKBP1, MYO18A, ITGB6, PRMT2IP, PML, IL20RB, ANKRD9, THEMIS3P, NDST1, KRT5, KRT17, EPB41L1, CARD10, CTD-2105E13.6, MARK4,
UGT1A6, PIAS4, LAMA5, SH3BP1, GTF2IRD1, PITPNM3, FBXO2, TGM1, ALS2CL, FSTL3, TFAP2A, RP11-989E6.13, TMEM40, IL4R, KRT17P1, ARHGAP23, CGB7, BICD2, RP11-1223D19.6, CTC-518B2.8, HEG1, IFITM10, ARHGEF4, GAS6, LTB4R,
MAP2K7, ANGPTL4, SLC12A4, CYBA, SRC, BMP1, PTMAP2, PERP, KCTD11, FBLIM1, PDLIM1, SLC39A13, TRIM8, GALNS, PITPNM1, AFAP1L2, CHADL, SPSB3, NXN, SETD1A, CTIF, JMJD7-PLA2G4B, BCL9L, CTSD, B3GNT8,
RGS12, VAV2, KMT5C, PPP1R18, IER5L, ARSA, LZTS2, ATOSB, UBALD1, PI4K2A, CEP170B, IVL, EFNB1, PCDHGC3, PXDC1, CELSR1, JAG2, SRP72P1, VTI1BP1, DTX2, PLEKHG3, GNA15, SLC9A3, PLEKHH3, ERCC1,
CYB561A3, ZNF526, CBLC, RNF44, DGKZ, HOXD10, GPC1, ASB6, GYS1, CCDC97, HNRNPUL2, MOB3B, ZFPM1, CDK18, MDFI, CELSR2, KRT16P6, KRT6B, RP11-295K3.1, SH3PXD2A, RPL5P19, KRT16, PAQR4, ACTN4, TINAGL1,
B3GNT9, SH2B1, KRT16P5, DUOXA1, B4GALT1, PABPC3, SLC4A11, SYMPK, HPS1, FAF2P1, IGFL1, CASKIN2, PTHLH, PLTP, PRSS8, REXO1, TEAD3, PIGQ, RIN1, STRN4, THSD1, ESPN, KRT14, HR, TYMP,
ARHGEF40, S1PR5, POMT2, ATF6B, TNFAIP1, LRRC8A, PGF, RARA, A4GALT, C1orf74, PIDD1, MYO10, ATP13A5, RTKN, ASS1P5, AC003682.17, NMT1, CSNK1E, DTX4, RP3-406A7.3, PKN3, MLXIP, AJUBA, PRADC1P1, L1CAM,
KRT17P3, NAP1L1P3, NUCKS1P1, PPARD, BCL7A, SLC38A5, TKT, DHRS1, ZBTB4, RP11-96C23.12, PARD6G, PRR14, RARG, DMPK, DNAJA1P3, UBE2WP1, RP3-437C15.1, ARL4C, MAP1S, C1QTNF5, CDC42BPG, ZSWIM4, RP11-736N17.9, COG7, NF1P12
